Phenotype: decreased heart left ventricle wall thickness
Species: Rattus norvegicus
Database: Rat Genome Database, Mammalian Phenotype annotations
Description: decrease in the depth of the cardiac wall of the heart left ventricle
Identifier: MP:0021158
Synonyms: thin left ventricular wall
Parent terms: is a thin ventricular wall; is a abnormal heart left ventricle wall thickness

Genes whose perturbation gives this phenotype (1):
- Gla (galactosidase, alpha): PMID:29979634
